Organism: Homo sapiens
Source: miEAA, NPInter mature

microRNAs (14):
hsa-miR-299-3p, hsa-miR-130a-3p, hsa-miR-138-2-3p, hsa-miR-130b-3p, hsa-miR-9-5p, hsa-miR-3129-5p, hsa-miR-199a-5p, hsa-miR-4295, hsa-miR-301b-3p, hsa-miR-199b-5p, hsa-miR-338-3p, hsa-miR-301a-3p, hsa-miR-3666, hsa-miR-454-3p

microRNA set: RP11-30J20.1
